GO Biological Process 2018
Organism: Danio rerio
Source: FishEnrichr
Each entry lists genes annotated to a Gene Ontology biological process.

## positive regulation of organelle assembly (GO:1902117)
Genes: plk4, lrsam1, pan3, cnot1, tapt1b, tapt1a, rbm24a

## macrophage activation (GO:0042116)
Genes: si:ch73-63e15, cxcr3, syk, sbno2a, p2ry12

## phenol-containing compound biosynthetic process (GO:0046189)
Genes: moxd1, oca2, dbh, moxd1l, th2, tyr

## positive regulation of response to stimulus (GO:0048584)
Genes: rfx6, fmr1, gcga, gcgb, nsmce1, nsmce4a

## regulation of intracellular protein transport (GO:0033157)
Genes: oaz1b, cep131, xpo1b, cep290, xpo1a, oaz1a, uhmk1

## negative regulation of cellular protein localization (GO:1903828)
Genes: leprot, ripor2, zgc:92045, cep131, commd1

## regulation of muscle system process (GO:0090257)
Genes: si:rp71-17i16, tnnc2.2, atp2a1, eif4ebp3l, tnnc1b, tnnc1a

## glucan biosynthetic process (GO:0009250)
Genes: gys2, gbe1a, gbe1b, ppp1r3cb, pgm5, pgm1, gys1

## prostanoid biosynthetic process (GO:0046457)
Genes: ptges, mgst1.1, prxl2b, ptges3b, ptges3a, ptgis

## establishment of spindle localization (GO:0051293)
Genes: diaph2, llgl2, nusap1, rhoab, llgl1

## negative regulation of DNA-templated transcription, elongation (GO:0032785)
Genes: rnf8, supt5h, rnf168, nelfb, recql5

## lymphocyte activation involved in immune response (GO:0002285)
Genes: gpr183b, gpr183a, cd74a, cd83, cd209, cd86, ifnphi4, ifnphi1

## regulation of proteolysis involved in cellular protein catabolic process (GO:1903050)
Genes: vcp, psme1, psme2, psme3, rhbdf1a

## water-soluble vitamin metabolic process (GO:0006767)
Genes: dhfr, btd, zgc:153031, slc23a2, ovca2

## regulation of protein depolymerization (GO:1901879)
Genes: map1b, map1sa, map1sb, map1aa, map1ab

## regulation of lipid kinase activity (GO:0043550)
Genes: wdr81, pik3r2, pik3r1, pik3r3b, pik3r3a

## regulation of phospholipid metabolic process (GO:1903725)
Genes: wdr81, pik3r2, pik3r1, pik3r3b, pik3r3a

## L-amino acid transport (GO:0015807)
Genes: ctns, slc38a5a, slc6a9, slc38a5b, slc6a17

## regulation of protein metabolic process (GO:0051246)
Genes: abtb1, spop, spoplb, nedd8l, spopla, eif1axb

## establishment of protein localization to mitochondrial membrane (GO:0090151)
Genes: agk, timm29, timm22, timm13, romo1, timm10

## spermine metabolic process (GO:0008215)
Genes: zgc:66484, si:dkey-275b16, amd1, smox, sms, paox1

## L-methionine salvage (GO:0071267)
Genes: mtap, adi1, apip, enoph1, mri1

## positive regulation of transporter activity (GO:0032411)
Genes: wnk4b, wnk1a, wnk1b, park7, wnk2

## somatic recombination of immunoglobulin genes involved in immune response (GO:0002204)
Genes: msh6, rnf8, exo1, msh2, rnf168, batf

## heterocycle biosynthetic process (GO:0018130)
Genes: mocs3, mbip, mocs2, lias, gphnb, gphna

## mitochondrial DNA metabolic process (GO:0032042)
Genes: dna2, ssbp1, primpol, polg, mgme1

## regulation of epidermal growth factor-activated receptor activity (GO:0007176)
Genes: zgpat, zfyve28, cblb, cblc, cbl

## negative regulation of receptor activity (GO:2000272)
Genes: zgpat, zfyve28, cblb, cblc, cbl, crhbp

## positive regulation of peptide hormone secretion (GO:0090277)
Genes: adcyap1a, ghrh, trh, mcu, adcyap1b

## regulation of peptide hormone secretion (GO:0090276)
Genes: uqcc2, rfx6, rfx3, sstr5, tfap2b, gck

## regulation of synapse assembly (GO:0051963)
Genes: ephb3a, si:ch211-276c2, clstn3, clstn2a, clstn1

## nucleoside triphosphate metabolic process (GO:0009141)
Genes: dctpp1, suclg1, itpa, cmpk1, ak8

## nucleoside phosphate biosynthetic process (GO:1901293)
Genes: suclg1, cmpk1, prps1b, ak8, prps1a, prpsap1, prpsap2

## positive regulation of triglyceride metabolic process (GO:0090208)
Genes: si:dkey-7f3, zgc:162608, apoa4a, cnep1r1, apoa4b, ctdnep1a, ctdnep1b

## purine ribonucleotide catabolic process (GO:0009154)
Genes: nudt3b, nudt3a, nudt4b, nudt4a, nudt18

## protein hydroxylation (GO:0018126)
Genes: plod1a, hif1an, ogfod1, plod3, plod2

## negative regulation of DNA metabolic process (GO:0051053)
Genes: msh6, pds5a, igfbp2b, igfbp2a, rtel1

## regulation of protein targeting to membrane (GO:0090313)
Genes: mief1, inpp5ka, inpp5kb, si:ch211-210b2, mffb, mffa

## negative regulation of protein modification by small protein conjugation or removal (GO:1903321)
Genes: klhl40b, ubxn1, nxn, svbp, spoplb, spopla, n4bp1, klhl40a

## positive regulation of mitochondrial membrane permeability involved in apoptotic process (GO:1902110)
Genes: rhot2, zgc:73226, bnip3lb, bnip3la, bnip3, bnip4, rhot1a

